# GSK1379738A

Organism: Homo sapiens
Source: Probes & Drugs

Targets (4):
- PIM2 (Pim-2 proto-oncogene, serine/threonine kinase): inhibitor; biochemical pActivity 5.67
- HSP90B1 (heat shock protein 90 beta family member 1): inhibitor; biochemical pActivity 5.87
- PIK3CD (phosphatidylinositol-4,5-bisphosphate 3-kinase catalytic subunit delta): inhibitor; biochemical pActivity 6.72
- PIK3CA (phosphatidylinositol-4,5-bisphosphate 3-kinase catalytic subunit alpha): inhibitor; biochemical pActivity 6.61
